# small GTPase mediated signal transduction

Organism: Mus musculus
Source: miEAA, miRPathDB GO Biological process mature

microRNAs (7):
mmu-miR-3093-5p, mmu-miR-466b-5p, mmu-miR-466o-5p, mmu-miR-466c-5p, mmu-miR-186-5p, mmu-miR-3073a-3p, mmu-miR-142a-5p
